Organism: Mus musculus
Source: Enrichr library Allen Brain Atlas
Set type: genes expressed above or below the brain average in a brain structure
Resource: http://www.brain-map.org/

Up-regulated or higher (301):
Zbtb20, Fem1c, Col1a1, Trp73, Irf2, Prss35, Pheta2, Or2t1, P2rx7, Fgf13, Pgm5, Smad6, Acsl4, SERHL2, Mcat, Cfi, TMEM110-MUSTN1, Il17re, Ppp2r3a, Galnt17, Higd1c, Camk1d, Osr2, Slamf1, Zxdc,
Ulbp1, Lss, Id1, Lmo7, Fgfr1op2, Cecr2, Ripply2, Mnx1, Siglecl1, Sh3bp5, Vangl1, Crppa, TAS2R4, Surf6, Snx2, CXORF65, Zp3, Adamts19, Nars2, Rerg, Ptchd3, Iah1, Ak4, Omd, Clpx,
Csf3r, Ush2a, Orc6, Nup37, Osmr, Gzma, Zfc3h1, St7, Plb1, Boll, Mrps17, Casz1, Pkhd1l1, Abhd16b, Dcstamp, Itih2, Crls1, Col22a1, Lnx1, Amn, Sipa1l3, Gjc1, Hydin, Far2, Tekt3,
Cog4, Tanc1, Ramp3, CHST6, Recql5, Mbnl3, Rapgef6, Gpa33, Mrps24, Slc12a2, Nipa1, Igfals, C2ORF50, Mmgt1, Pex6, Golga2, OR7C2, Tafa4, Inpp4b, Grm1, Vsx1, Rabgap1l, Wdr5, Ercc3, Xylt2,
Cdk1, Mrpl1, Hsd17b12, Arpc5, Siral2, Rnf168, Otulinl, Scin, C3ORF14, Rbp2, Adamts15, Acy1, Thpo, Sfswap, Pax6, Zfp92, Clic6, Nup35, Cdc14b, Il16, Arhgef26, Cpne4, As3mt, Gnpnat1, Pou4f3,
Lef1, Sfmbt2, Galnt6, Morc3, Dlst, Ybey, Fyn, Rasgrp4, Palld, Chchd5, St6gal1, Wnt3, Kpna3, Il27ra, Echdc2, Socs6, Tle1, Ppard, Dytn, Ptpn3, Kcnj13, Tmprss3, Plekha7, Cdh24, Bok,
Ezr, Rrs1, Unc5c, Mindy3, Tmem245, Slc10a3, Sh3d19, Adcy9, Ywhaq, Rap1b, Borcs5, Kbtbd2, Trim42, Spata4, Traip, Utp25, Wfdc2, Pakap, Ccdc157, Uhrf2, Spz1, Foxn2, Syce2, Ap1s3, Tgs1,
Ppp1r7, Pfkfb2, Lrrcc1, Cyp11a1, Iqch, Rab37, F2r, Sra1, Atf1, Frzb, Tnfrsf25, C18ORF8, Tnnt1, Mmrn1, Pkp2, Ankmy1, Egfl7, Fmn1, Vav1, Il7r, Tab2, Olfml1, Samd5, Dio2, Gabra5,
Mvd, Pnpla1, Rasl11a, Ctrc, Trit1, Il13ra2, Mgat4c, Tagap, Ddx25, Rora, Raver2, Nrp1, Wrn, Gtf2i, Nek1, Slc50a1, Thsd4, Mageb18, Pef1, Dgka, Pkdrej, Rtp2, Fcamr, Akap14, Herc6,
Vps54, Ttc36, Gata3, Vipr2, Extl3, Mgat4a, Irf6, Telo2, Antxrl, C1ORF123, Rnf19a, Tbc1d7, Cfap70, Adora1, Ptprg, Pstpip2, KIAA0247, Thyn1, Xpa, C19ORF52, Dcaf4, Cdnf, Arf4, Tdrd5, Wdr36,
Serpinb2, Trim59, Krt27, ZNF616, Ccdc82, Slc44a5, Manea, Dnm2, Nectin3, Il2ra, Plekhg1, Sema6a, Tnfaip8l3, Dtx3l, Itga1, Olig1, Coq8a, Vcl, Tcf7l2, OR8H1, Npy2r, Usp54, Gale, Tcn2, Htr7,
Slc23a1, Atm, St14, Uqcrc2, Mrps11, Arl1, Sap30bp, Apol6, Prkcd, Fign, Rgs16, Trim33, C16ORF92, Dlat, Cetn1, Magohb, Ascc2, Dtwd1, Cpa3, Ing1, OR5J2, Cyb5r4, Tprg1, Plcb2, C9ORF135,
Gjd4

Down-regulated or lower (300):
Sorcs1, Tstd2, Kif2c, Cimip2b, Tfap2d, Tfpi, Tcf21, Got1l1, Adcyap1, Lair1, Nt5dc1, Rhbdl3, Drc3, Col2a1, Nog, Hoxb6, Sox15, Brca1, Gnai3, Mr1, Lrrtm2, Erich6b, Isg15, Itga10, Zfand2a,
Spaca3, Ubash3a, Plac8, Cdkn1a, Casp3, Lrp2bp, Stk11ip, Tgfb1, Prokr2, Vars1, Hoxc11, Cxcl3, Acrbp, Ccdc15, Garnl3, Fgf23, Spag11b, Rfc3, Gng4, Xirp2, Cyp1a1, Epyc, Foxf2, Rpa2, Galnt12,
Ptf1a, Hpcal1, Tnfrsf13c, Cul4b, Asb15, Ms4a13, Cdc50b, Bpi, Tmem89, Chaf1b, Sema3a, Rasal3, Usp50, Tyms, Nuak1, Cacng4, Sh2d1b1, Pdgfd, Xirp1, F2rl2, Bex3, Vezf1, Tspan32, Sigirr, ZNF566,
Cimap1c, Ptcra, Plp2, Nudt16, Gpr55, Rabif, Sult6b1, Agbl2, Ftcd, Gja8, Fyb1, NAT6, Lrrc43, Herc4, Mia2, Zc3hc1, C17ORF74, Slc19a2, Col4a3, Shkbp1, Apoc2, Patz1, Grem1, Prop1, Ccne2,
Tmem209, Pym1, Pkd1l1, Bmp10, Krt26, Drc10, Mrps23, Ndufb4, Klhl14, Kcnh8, Oat, Zmpste24, Cd300ld, Atoh1, Cyb5d1, Specc1l, Zmiz1, Gdf3, Smpdl3a, TAS2R16, Fastkd5, B4galnt2, Hoxc6, Hook2, Gtse1,
Myo15a, Ttc7, Ankfn1, Marchf4, Fbxl7, Gdpd3, Angptl3, Ebf2, Txndc17, Kctd8, Or51b6, Gtf3a, Vegfb, Elf3, C3ORF58, Tjp3, Abcc12, Pjvk, Tapbp, Gp1bb, Ppp1r1a, C11ORF73, Capsl, Dusp7, Vill,
Bsdc1, Pmepa1, Fig4, Helt, Patl1, Tspan6, Tmem117, KIAA1462, Grm2, Pou3f4, Hmgb4, Avpr1a, Ltbr, Rnase9, Tmprss11f, Nrip2, Letm2, Trim56, Arhgef10l, Kcnh5, Sh2b2, Slc7a6os, Cryba2, Rpap1, Ccl11,
Il17rc, Zfp879, Bank1, Susd3, Hmmr, Nme5, Tut1, Isg20, Pik3ap1, Akr1b10, Ppih, FAM205A, Edn2, Hcn3, Lsm5, Lmod3, Cd180, SULT1C3, Styxl1, Utrn, Dkk4, Prpsap2, Slc26a8, Pak4, Grp,
Cd80, Lsm10, Mmp7, Chpt1, Yars2, Xpnpep2, Esyt3, Klhl10, Hck, Mettl14, Mrpl19, C3ORF67, Hspa13, Meox2, Wdr46, Ubqln2, Impdh1, E2f3, Itga2b, Hnmt, Sftpc, Mmp3, ERVFRD-1, Dtx1, Fgf14,
Stk40, Tmem132d, Kash5, Dmtf1, Lgsn, Epo, Ppl, Gmnn, Phox2a, Ddit4l, Fzd6, Grhl2, Myo10, Catsper3, Spata9, Ift172, Dppa4, Pcsk9, Tmco5a, Cdk15, Irx3, Aplf, Mospd3, Syt4, Krt75,
Mob1a, Cabp4, C20ORF194, Tpbg, Ccdc180, Usp29, Cpsf2, Dnaaf11, Arvcf, Dnaaf5, Myot, Nfkb2, Dach1, Nsun3, Nmb, Zfp661, Fosl1, Pnlip, P2ry14, Sowahb, Cd300lg, Gbx1, Hes7, Gimap8, Slpi,
Calcr, Myh7, Dnlz, Tmem239, Gpx5, Lin28b, H13, Pacc1, Fam76a, Pamr1, Pdyn, Klhl1, Lsm12, Cetn3, Cst7, Ptch1, Gpr149, Cpne3, Otx1, Cdk5, Mvk, Tmprss11a, Samd11, Nudcd2, Mapk12

Gene list: Geniculate group, ventral thalamus
